# cholesterol ester storage disease pathway

Organism: Homo sapiens
Source: Rat Genome Database Pathway Ontology annotations
Evidence codes: EXP inferred from experiment

An autosomal recessive condition due to defects in the acid lipase gene.

Genes annotated directly: EXP from SMPDB (22):
HMGCS1 ACAT2 FDPS GGPS1 HSD17B7 LIPA HMGCR EBP TM7SF2 SQLE NSDHL LSS FDFT1 CYP51A1 IDI1 PMVK SOAT1 MSMO1 MVK MVD DHCR24 SC5D

Identifier: PW:0002347
Parent terms: is a lysosomal storage disease pathway; is a inborn error of lipid metabolism pathway
Child terms with annotated genes: Wolman disease pathway (22)
